Kinase: PRKCG (protein kinase C gamma)
Species: Homo sapiens
Database: KEA3, PIPs library
Content: binding partners predicted by PIPs

Interacting proteins (147):
ACTB ACTG1 ADCY6 ANXA11 APP ARHGEF18 ARPC1B ATP2B4 AVPR2 BAD BID BRAF CALM2 CAMK1 CBL CCNB1 CDC23 CDC25A CDC25C CDC42 CDK11B CDK13 CDK2 CDKN1B CHUK
CORO1A CRIP2 CRKL CSK CSNK2A1 CTPS1 DAPK1 DNAJC7 DSTN DYRK3 EEF1B2 EGFR EPB41L3 FBXO4 FGR FYN GAD2 GAPDH GIT2 GNA12 GRAP GRB2 GRIA1 GRIA2 GRIN2A
GRIN2D GRM5 HAND1 HCK HCLS1 HDAC5 HSP90AB1 HSPB1 IGF1R IKBKB INSR IRS1 IRS2 ITGB7 ITPKA KRT18 LMNA MAPK3 MAPK7 MARK2 MATK MICALL1 MKNK1 MST1R MYH10
NAP1L1 NCF2 NCK1 NOS2 OXTR PARD3 PARD6A PARD6B PARD6G PDGFRB PDLIM5 PDPK1 PELP1 PGAM1 PI4KB PIK3R2 PIKFYVE PLCB1 PLCB3 PLD2 PRKACA PRKCA PRKCE PRKCH PRKCI
PRKCZ PRKD3 RAC1 RAC2 RAC3 RAF1 RAP1B REM1 RGS16 RGS20 RHOC RHOQ RIN1 RNPS1 RPS6KA1 SH3KBP1 SHC2 SHC3 SIPA1L2 SIRPA SLC1A3 SMAD3 SNCA SNRNP200 SORBS3
SRC SSTR2 STAT5A STAT5B STK38 STK38L TAGLN2 TDG TEC TESK1 TGFBR1 TPH1 TSC1 TSC2 TUBB2A WIPF1 YWHAB YWHAG YWHAH YWHAZ ZAP70 ZFP36
